autosomal recessive autoinflammation, panniculitis, and dermatosis syndrome
Homo sapiens, Alliance of Genome Resources disease annotations

An autoinflammation, panniculitis, and dermatosis syndrome characterized by neonatal onset of recurrent fever, erythematous rash with painful nodules, painful joints, and lipodystrophy and has material basis in homozygous or compound heterozygous loss-of-function mutation in the OTULIN gene on chromosome 5p15.

Identifier: DOID:0080163
Synonyms: AIPDS; AIPDSB; infantile-onset periodic fever-panniculitis-dermatosis syndrome; ORAS; OTULIN-autoinflammatory syndrome; OTULIN-related autoinflammatory syndrome
Parent terms: is a autosomal recessive disease; is a autoinflammation, panniculitis, and dermatosis syndrome; is a Hereditary Autoinflammatory Diseases
Evidence codes: IAGP association of genotype and phenotype

Associated genes (1):
- OTULIN (OTU deubiquitinase with linear linkage specificity): implicated, IAGP
